Organism: Rattus norvegicus
Source: Gene Ontology annotations
Aspect: biological process
Evidence codes: ISO sequence orthology

Genes annotated directly (3):
- Nf1 (neurofibromin 1): acts upstream of or within, ISO
- Kcnj8 (potassium inwardly-rectifying channel, subfamily J, member 8): acts upstream of or within, ISO
- Pak1 (p21 (RAC1) activated kinase 1): acts upstream of or within, ISO

GO term: glutamate secretion, neurotransmission
The controlled release of glutamate by a cell, in which the glutamate acts as a neurotransmitter.
Identifier: GO:0061535
Parent terms: is a neurotransmitter secretion; is a glutamate secretion; is a L-glutamate import; part of synaptic transmission, glutamatergic
